Gene set: GOBP_POSITIVE_REGULATION_OF_BONE_RESORPTION
Species: Homo sapiens
Database: MSigDB 2026.2.Hs, GO biological process
Description: positive regulation of bone resorption
Exact source: GO:0045780

Members (15):
- TMEM64 (transmembrane protein 64)
- ITGB3 (integrin subunit beta 3)
- DEF8 (differentially expressed in FDCP 8 homolog)
- TNFSF11 (TNF superfamily member 11)
- RUFY4 (RUN and FYVE domain containing 4)
- SPP1 (secreted phosphoprotein 1)
- DLK1 (delta like non-canonical Notch ligand 1)
- SYK (spleen associated tyrosine kinase)
- MC4R (melanocortin 4 receptor)
- ITGB1 (integrin subunit beta 1)
- DCSTAMP (dendrocyte expressed seven transmembrane protein)
- ADAM8 (ADAM metallopeptidase domain 8)
- PRKCA (protein kinase C alpha)
- TNFRSF11A (TNF receptor superfamily member 11a)
- PLEKHM1 (pleckstrin homology and RUN domain containing M1)
